TRPS1 (transcriptional repressor GATA binding 1)
Homo sapiens, ChEA3 tissue library, skin

Content: genes co-expressed with the factor in samples of this tissue

Co-expressed genes (300):
REPS2 SYNE2 ITPR2 CRYBG3 MACF1 RALGAPA1 DUX4L21 FAM90A13 UTRN RP11-466P24.5 RAPGEF5 MYCBP2 DUX4L25 VPS13D CLUHP11 BRWD1 ANKRD30BL TET2 NBPF19 ARHGEF12 PLXDC2 WDFY3 BLTP1 BRAF AKAP13
DENND4C HECTD1 ZNF91 BAZ2B DRD5P2 PIK3C2G ASH1L CEP350 PLA2R1 DSP MON2 ZNF460 KMT2C SMG1 NOTCH2NLA HERC1 PIK3R1 SLC12A2 LNPEP SYNE1 ZFHX3 ADGRL3 PALMD GK5 DSC3
GAB1 RP11-492C2.1 DICER1 KBTBD13 AKAP9 ANKHD1 UBN2 LRBA SESN3 NEBL GOLGB1 DSG1 FLG TMT1A PLD1 DOP1A HIPK3 OR6S1 DSC1 PARM1 MTCO2P20 VPS13A TAOK1 MED13L SMG1P1
CENPC RALGAPA2 TIGD1 FLG2 RELCH ITGA9 VPS13C ANKRD12 BTAF1 NTRK2 TTC39B ATG2B PPP1R12B JMY AHR KIF13B CLIP1 RNF152 ANK3 RP11-52B19.8 NIPBL TSHZ2 CTC-339O9.2 MYO9A TRIM15
PLEKHG1 SVIL GRHL1 KDM3A VAV3 MED13 DMXL1 IDE REL ZBTB20 ZBTB37 PNRC1 ATAD2B ATP13A4 TIAM1 UBR3 BIRC6 NEFLP1 PPM1L SMAD2 CD36 KDM7A GOLGA4 LARP7P2 DOCK1
USP17L24 USP17L25 USP17L26 PCM1 SETX KAT6A RANBP2 SNX13 NKTR TNRC6B ANGPTL1 SPG11 DUX4L4 AOPEP NCOA1 SPINK5 ZC3H6 SMARCA2 WDR26 ATP11B XRN1 FRYL IGF1 ELMO1 PHF3
RORA CNOT6L ARID1B SACK1B LPP ANKRD17 SELENOP RPS27P1 ARHGAP32 OBSCN FMO5 CACNB4 EXPH5 RP11-15J23.1 GOT2P1 MAP3K2 PATJ B4GALNT2 ELF2 AP000769.1 RC3H1 APPL1 MGA DIP2B SNRK
ZNF736 MEGF9 ABCA12 CFLAR PRKCH SMG1P3 TBC1D4 SPAG9 ECM2 LIFR PPFIBP2 UBR5 HOOK3 ABCA9 STARD9 SCAF11 CCDC186 ABCA8 BRD10 ADAMTS9 ANK2 NFAT5 LDLRAD4 CALCRL CCSER1
ACOX1 RP11-822E23.5 ZBED6 MNDA ITSN2 TCP11L2 DDX17 RP11-360D2.1 ABCC9 MPV17L FGL2 SECISBP2L PREX2 JAK2 NFIB RP11-263F14.3 MBNL3 NEU2 KRT71 TCF4 ZNF638 ITPR1 TEX9 PGAP1 ZNF280D
TARBP1 ZZEF1 PTPRB MRTFB CDON RPL17P19 ARL5A FHIP1A MKLN1 SLC40A1 HECTD4 MEF2A AGO3 GAREM1 AHNAK ABCA6 EMP2 GOLGA2P5 ANKRD36 CTD-2197M16.1 CHD6 AC005255.6 CPEB4 CHD9 ARHGAP5
ELK4 PHF14 USP34 ARFGEF2 IGFL4 ATXN7 SPARCL1 SMCHD1 ARAP2 ZNF117 FCGBP RBM39 STAB1 BDP1 N4BP2L2 AC004022.8 ALPK1 NCOA2 SPTBN2 RBL2 LPAR6 ACACB CD93 LY75-CD302 FAM166AP2
GIGYF2 WWP1 AC134915.1 PTGER3 LAMA2 HLA-DQA1 PCF11 CSF1R PLCG2 POF1B ERVW-1 PLEKHM1P1 SP3 GUCY1A1 TCHH DDHD1 PRSS48 NAIP SPTBN1 ACP3 ACSL1 MEF2C CLASP2 RNF169 RASAL1
